Phenotype: Mildly elevated creatine kinase
Species: Homo sapiens
Database: Human Phenotype Ontology gene annotations
Identifier: HP:0008180
Synonyms: Mildly elevated CPK; Mildly elevated creatine phosphokinase; Mildly elevated serum CK; Mildly elevated serum CPK; Mildly elevated serum phospho-CK; Mildly increased creatine kinase
Parent terms: is a Elevated circulating creatine kinase activity

Genes with this phenotype in their diseases (70):
- COL9A3 (collagen type IX alpha 3 chain): epiphyseal dysplasia, multiple, 3 (OMIM:600969)
- MT-TL2 (mitochondrially encoded tRNA leucine 2 (CUN)): Mitochondrial DNA-related progressive external ophthalmoplegia (ORPHA:663, frequent)
- TFG (trafficking from ER to golgi regulator): hereditary motor and sensory neuropathy, Okinawa type (OMIM:604484)
- SCYL2 (SCY1 like pseudokinase 2): Neurogenic arthrogryposis multiplex congenita (ORPHA:1143, frequent)
- TRIP4 (thyroid hormone receptor interactor 4): Congenital muscular dystrophy-respiratory failure-skin abnormalities-joint hyperlaxity syndrome (ORPHA:486815, occasional)
- MYPN (myopalladin): Childhood-onset nemaline myopathy (ORPHA:171439, occasional)
- TRMU (tRNA mitochondrial 2-thiouridylase): Mitochondrial myopathy with reversible cytochrome C oxidase deficiency (ORPHA:254864, frequent)
- MT-TN (mitochondrially encoded tRNA asparagine): Mitochondrial DNA-related progressive external ophthalmoplegia (ORPHA:663, frequent)
- TBCK (TBC1 domain containing kinase): hypotonia, infantile, with psychomotor retardation and characteristic facies 3 (OMIM:616900, 2/2)
- HSPB8 (heat shock protein family B (small) member 8): myopathy, myofibrillar, 13, with rimmed vacuoles (OMIM:621078, 1/1)
- MT-TE (mitochondrially encoded tRNA glutamic acid): Mitochondrial myopathy with reversible cytochrome C oxidase deficiency (ORPHA:254864, frequent)
- COL6A1 (collagen type VI alpha 1 chain): Ullrich congenital muscular dystrophy 1A (OMIM:254090); Bethlem myopathy 1A (OMIM:158810, 2/4)
- SNUPN (snurportin 1): muscular dystrophy, limb-girdle, autosomal recessive 29 (OMIM:620793, 1/5)
- TPM3 (tropomyosin 3): Childhood-onset nemaline myopathy (ORPHA:171439, occasional)
- KLHL41 (kelch like family member 41): Childhood-onset nemaline myopathy (ORPHA:171439, occasional)
- COL25A1 (collagen type XXV alpha 1 chain): Neurogenic arthrogryposis multiplex congenita (ORPHA:1143, frequent)
- RYR1 (ryanodine receptor 1): Autosomal dominant centronuclear myopathy (ORPHA:169189, frequent)
- YME1L1 (YME1 like 1 ATPase): optic atrophy 11 (OMIM:617302, 1/4)
- FKRP (fukutin related protein): Congenital muscular dystrophy without intellectual disability (ORPHA:370980, frequent)
- ADSS1 (adenylosuccinate synthase 1): myopathy, distal, 5 (OMIM:617030, 4/4)
- KCNE3 (potassium voltage-gated channel subfamily E regulatory subunit 3): Hypokalemic periodic paralysis (ORPHA:681, very frequent)
- ERGIC1 (endoplasmic reticulum-golgi intermediate compartment 1): Neurogenic arthrogryposis multiplex congenita (ORPHA:1143, frequent)
- QRICH1 (glutamine rich 1): Ververi-Brady syndrome 1 (OMIM:617982, 2/3)
- MYF6 (myogenic factor 6): Autosomal dominant centronuclear myopathy (ORPHA:169189, frequent)
- CHCHD10 (coiled-coil-helix-coiled-coil-helix domain containing 10): Autosomal dominant mitochondrial myopathy with exercise intolerance (ORPHA:457050, frequent)
- POMT1 (protein O-mannosyltransferase 1): Congenital muscular dystrophy without intellectual disability (ORPHA:370980, frequent)
- NEB (nebulin): nemaline myopathy 2 (OMIM:256030); Childhood-onset nemaline myopathy (ORPHA:171439, occasional)
- MT-TL1 (mitochondrially encoded tRNA leucine 1 (UUA/G)): Mitochondrial DNA-related progressive external ophthalmoplegia (ORPHA:663, frequent)
- FLNC (filamin C): distal myopathy with posterior leg and anterior hand involvement (OMIM:614065); Muscle filaminopathy (ORPHA:171445, very frequent)
- LMNA (lamin A/C): Emery-Dreifuss muscular dystrophy 2, autosomal dominant (OMIM:181350)
- MEGF10 (multiple EGF like domains 10): congenital myopathy 10B (OMIM:620249, 4/4)
- SQSTM1 (sequestosome 1): Distal myopathy, Welander type (ORPHA:603, frequent)
- MYH14 (myosin heavy chain 14): MYH14-related peripheral neuropathy-myopathy-hoarseness-hearing loss syndrome (ORPHA:397744, frequent); peripheral neuropathy-myopathy-hoarseness-hearing loss syndrome (OMIM:614369, 4/11)
- UBA1 (ubiquitin like modifier activating enzyme 1): Infantile-onset X-linked spinal muscular atrophy (ORPHA:1145, occasional)
- DNM2 (dynamin 2): Autosomal dominant centronuclear myopathy (ORPHA:169189, frequent); autosomal dominant centronuclear myopathy (OMIM:160150, 1/1)
- GABRA3 (gamma-aminobutyric acid type A receptor subunit alpha3): Thyrotoxic periodic paralysis (ORPHA:79102, very frequent)
- MATR3 (matrin 3): Vocal cord and pharyngeal distal myopathy (ORPHA:600, frequent)
- HADH (hydroxyacyl-CoA dehydrogenase): Hyperinsulinism due to short chain 3-hydroxylacyl-CoA dehydrogenase deficiency (ORPHA:71212, occasional)
- TWNK (twinkle mtDNA helicase): sensory ataxic neuropathy, dysarthria, and ophthalmoparesis (OMIM:607459, 1/7)
- CRPPA (CDP-L-ribitol pyrophosphorylase A): Congenital muscular dystrophy without intellectual disability (ORPHA:370980, frequent)
- TTN (titin): Tibial muscular dystrophy (ORPHA:609, frequent)
- CACNA1S (calcium voltage-gated channel subunit alpha1 S): Thyrotoxic periodic paralysis (ORPHA:79102, very frequent); Hypokalemic periodic paralysis (ORPHA:681, very frequent)
- POLG (DNA polymerase gamma, catalytic subunit): progressive external ophthalmoplegia with mitochondrial DNA deletions, autosomal recessive 1 (OMIM:258450); sensory ataxic neuropathy, dysarthria, and ophthalmoparesis (OMIM:607459, 1/7)
- SCN4A (sodium voltage-gated channel alpha subunit 4): congenital myopathy 22A, classic (OMIM:620351, 2/2); Hypokalemic periodic paralysis (ORPHA:681, very frequent)
- TPM2 (tropomyosin 2): Childhood-onset nemaline myopathy (ORPHA:171439, occasional)
- KCNJ18 (potassium inwardly rectifying channel subfamily J member 18): Thyrotoxic periodic paralysis (ORPHA:79102, very frequent)
- VCP (valosin containing protein): Adult-onset distal myopathy due to VCP mutation (ORPHA:329478, frequent)
- MICU1 (mitochondrial calcium uptake 1): Proximal myopathy with extrapyramidal signs (ORPHA:401768, occasional)
- ARHGAP19 (Rho GTPase activating protein 19): Charcot-Marie-Tooth disease type 2KK (OMIM:621466, 1/1)
- POLRMT (RNA polymerase mitochondrial): combined oxidative phosphorylation deficiency 55 (OMIM:619743, 1/8)
- MT-TS1 (mitochondrially encoded tRNA serine 1 (UCN)): Mitochondrial DNA-related progressive external ophthalmoplegia (ORPHA:663, frequent)
- TIA1 (TIA1 cytotoxic granule associated RNA binding protein): distal myopathy, Welander type (OMIM:604454); Distal myopathy, Welander type (ORPHA:603, frequent)
- HNRNPA1 (heterogeneous nuclear ribonucleoprotein A1): HNRNPA1-related adult-onset distal myopathy (ORPHA:399086, frequent); distal myopathy 3 (OMIM:610099)
- KBTBD13 (kelch repeat and BTB domain containing 13): Childhood-onset nemaline myopathy (ORPHA:171439, occasional)
- COX18 (cytochrome c oxidase assembly factor COX18): Charcot-Marie-tooth disease axonal type 2MM (OMIM:621488, 1/1)
- FKTN (fukutin): Congenital muscular dystrophy without intellectual disability (ORPHA:370980, frequent)
- MSTO1 (misato mitochondrial distribution and morphology regulator 1): Mitochondrial myopathy-cerebellar ataxia-pigmentary retinopathy syndrome (ORPHA:502423, frequent)
- BIN1 (bridging integrator 1): Autosomal dominant centronuclear myopathy (ORPHA:169189, frequent)
- ALG2 (ALG2 alpha-1,3/1,6-mannosyltransferase): congenital myasthenic syndrome 14 (OMIM:616228, 2/5)
- COL12A1 (collagen type XII alpha 1 chain): Myopathic Ehlers-Danlos syndrome (ORPHA:536516, occasional)
- GFPT1 (glutamine--fructose-6-phosphate transaminase 1): congenital myasthenic syndrome 12 (OMIM:610542)
- MTMR14 (myotubularin related protein 14): Autosomal dominant centronuclear myopathy (ORPHA:169189, frequent); autosomal dominant centronuclear myopathy (OMIM:160150, 1/1)
- GNE (glucosamine (UDP-N-acetyl)-2-epimerase/N-acetylmannosamine kinase): GNE myopathy (ORPHA:602, very frequent)
- FILIP1 (filamin A interacting protein 1): neuromuscular disorder, congenital, with dysmorphic facies (OMIM:620775, 1/1)
- MYH7 (myosin heavy chain 7): Laing distal myopathy (ORPHA:59135, frequent); MYH7-related skeletal myopathy (OMIM:160500); myopathy, myosin storage, autosomal dominant (OMIM:608358, 2/4)
- DOK7 (docking protein 7): congenital myasthenic syndrome 10 (OMIM:254300)
- MPV17 (mitochondrial inner membrane protein MPV17): Charcot-Marie-Tooth disease, axonal, type 2EE (OMIM:618400)
- PEX6 (peroxisomal biogenesis factor 6): Autosomal recessive spinocerebellar ataxia-blindness-deafness syndrome (ORPHA:95433, frequent)
- ACTA1 (actin alpha 1, skeletal muscle): congenital myopathy 2B (OMIM:620265, 2/7); congenital myopathy 2a, typical, autosomal dominant (OMIM:161800); Childhood-onset nemaline myopathy (ORPHA:171439, occasional)
- PLEKHG5 (pleckstrin homology and RhoGEF domain containing G5): Charcot-Marie-Tooth disease recessive intermediate C (OMIM:615376, 1/1)
